# acid-amino acid ligase activity

Organism: Aspergillus nidulans FGSC A4
Source: Gene Ontology annotations
Aspect: molecular function
Evidence codes: IEA electronic annotation

Catalysis of the ligation of an acid to an amino acid via a carbon-nitrogen bond, with the concomitant hydrolysis of the diphosphate bond in ATP or a similar triphosphate.

Genes annotated directly (3):
- ANIA_03840 (tetrahydrofolate synthase): enables, IEA
- ANIA_04384 (dihydrofolate synthase): enables, IEA
- asqK: enables, IEA

Further genes annotated to more specific terms (7):
- ANIA_00205 (pantoate--beta-alanine ligase PAN6)
- ANIA_03505 (uncharacterized protein)
- acvA
- ANIA_04739 (phosphoribosylaminoimidazolesuccinocarboxamide synthase)
- ANIA_10284 (glutathione synthase)
- ANIA_03150 (glutamate--cysteine ligase)
- ANIA_04830 (phosphopantothenate--cysteine ligase CAB2)

Identifier: GO:0016881
Synonyms: peptide synthase activity
Parent terms: is a ligase activity, forming carbon-nitrogen bonds
Child terms with annotated genes: tetrahydrofolylpolyglutamate synthase activity (2); glutamate-cysteine ligase activity (1); glutathione synthase activity (1); pantoate-beta-alanine ligase activity (1); phosphopantothenate--cysteine ligase activity (1); phosphoribosylaminoimidazolesuccinocarboxamide synthase activity (1); D-alanine-D-alanine ligase activity (1); dihydrofolate synthase activity (1); cyclopeptine synthase activity (1); N-(5-amino-5-carboxypentanoyl)-L-cysteinyl-D-valine synthase activity (1)
